positive regulation of cholesterol storage
Bos taurus, Gene Ontology annotations

Any process that increases the rate or extent of cholesterol storage. Cholesterol storage is the accumulation and maintenance in cells or tissues of cholesterol, cholest-5-en-3 beta-ol, the principal sterol of vertebrates and the precursor of many steroids, including bile acids and steroid hormones.

Identifier: GO:0010886
Parent terms: is a positive regulation of lipid storage; is a regulation of cholesterol storage
Regulates: positively regulates cholesterol storage
Aspect: biological process
Evidence codes: IBA biological aspect of ancestor; IEA electronic annotation

Genes annotated directly (4):
- EHD1 (EH domain containing 1): involved in, IEA
- SREBF2 (sterol regulatory element binding transcription factor 2): involved in, IBA
- SCARB1 (scavenger receptor class B member 1): involved in, IEA
- APOB (apolipoprotein B): involved in, IEA
